REC8 (Homo sapiens): relations recorded in curated interaction databases

REC8 interacts with AARSD1 (IntAct) [PMID 25036637]; ARFGEF2 (HPRD) [PMID 12759374]; BAG2 (IntAct/BioGRID) [PMID 24981860, 25036637]; BAG5 (IntAct/BioGRID) [PMID 24981860]; CACYBP (IntAct) [PMID 25036637]; CAMK2D (IntAct) [PMID 29426014]; CCNA2 (BioGRID) [PMID 33961781]; CCNF (BioGRID) [PMID 36114006]; CDK2 (BioGRID) [PMID 33961781]; CFDP1 (IntAct/BioGRID) [PMID 24981860]; CKS1B (BioGRID) [PMID 33961781]; CLPB (IntAct/BioGRID) [PMID 24981860]; DNAJB6 (IntAct/BioGRID) [PMID 24981860]; ESRP2 (BioGRID) [PMID 33961781]; FANCA (BioGRID) [PMID 28215707]; GPAT2 (BioGRID) [PMID 33961781]; H2BC11 (BioGRID) [PMID 24981860]; HAX1 (IntAct/BioGRID) [PMID 24981860]; HSPA1L (IntAct/BioGRID) [PMID 24981860]; ISY1 (IntAct/BioGRID) [PMID 24981860]; MAGED1 (IntAct/BioGRID) [PMID 24981860]; MAVS (BioGRID) [PMID 35107381]; MECP2 (IntAct/BioGRID) [PMID 24981860]; MLF1 (IntAct) [PMID 25036637]; MLF2 (IntAct) [PMID 25036637].
REC8 interacts with PCBP3 (BioGRID) [PMID 33961781]; PPIE (IntAct/BioGRID) [PMID 24981860]; PRKACG (BioGRID) [PMID 33961781]; PRORP (BioGRID) [PMID 33961781]; PSMC2 (IntAct/BioGRID) [PMID 24981860]; PSMD2 (IntAct) [PMID 25036637]; PTGES3L-AARSD1 (IntAct) [PMID 25036637]; RAD21 (BioGRID) [PMID 33961781]; RNF5 (BioGRID) [PMID 35107381]; SGTA (IntAct) [PMID 25036637]; SKP2 (BioGRID) [PMID 33961781]; SMC1A (IntAct/BioGRID) [PMID 24981860, 33961781]; SMC1B (BioGRID) [PMID 12759374]; SMC3 (IntAct/BioGRID/HPRD) [PMID 12759374, 24981860, 33961781]; STAG2 (BioGRID) [PMID 33961781]; STING1 (BioGRID) [PMID 35107381]; STIP1 (IntAct) [PMID 25036637]; STUB1 (IntAct/BioGRID) [PMID 24981860, 25036637]; SYCP3 (BioGRID/HPRD) [PMID 12759374]; TUBB8 (BioGRID) [PMID 33961781]; UBE2I (BioGRID) [PMID 35107381]; USP13 (BioGRID) [PMID 33961781]; XAB2 (IntAct/BioGRID) [PMID 24981860].
REC8 is in a complex with SMC1B (IntAct) [PMID 14681455, 24797474, 30479058, 32409525]; SMC3 (IntAct) [PMID 14681455, 24797474, 30479058, 32409525]; STAG3 (IntAct) [PMID 14681455, 24797474, 30479058, 32409525].